# endothelial tube morphogenesis

Organism: Danio rerio
Source: ZFIN single-gene phenotypes, by affected structure or process
Aspect: biological process

The process in which the anatomical structures of a tube are generated and organized from an endothelium. Endothelium refers to the layer of cells lining blood vessels, lymphatics, the heart, and serous cavities, and is derived from bone marrow or mesoderm. Corneal endothelium is a special case, derived from neural crest cells.

Genes whose perturbation gives this phenotype (1):
- krit1 (KRIT1 ankyrin repeat containing): (process quality) krit1<ty219c/ty219c>; y1Tg (AB) ZDB-PUB-101018-2

Further genes annotated to more specific terms (10):
- ap1g1 (adaptor related protein complex 1 subunit gamma 1)
- ap1g2 (adaptor related protein complex 1 subunit gamma 2)
- ccm2l (CCM2 like scaffold protein)
- cdh5 (cadherin 5)
- meis1b (Meis homeobox 1 b)
- msna (moesin a)
- ptprbl (protein tyrosine phosphatase receptor type B, like)
- sec14l8 (SEC14-like lipid binding 8)
- sulf1 (sulfatase 1)
- tnnt2a (troponin T type 2a (cardiac))

Identifier: GO:0061154
Parent terms: is a morphogenesis of an endothelium; is a epithelial tube morphogenesis
Child terms with annotated genes: blood vessel lumenization (10); endothelial tube lumen extension (2)
